Organism: Homo sapiens
Source: ChEA3 tissue library, lung
Content: genes co-expressed with the factor in samples of this tissue

Co-expressed genes (300):
PKN1, HNRNPA0, PAQR4, KLHDC3, PATZ1, GDF1, B4GALNT4, CADM4, RTN4R, ZBTB12, NT5DC2, CTXN1, MAZ, MACROH2A2, MAGEF1, TMEM198, RTL6, SV2A, PRR36, POMGNT2, B3GALT6, ZNF358, MARCKSL1, C8orf82, FAM171A2,
GNAS, MEX3B, SEMA3F, TCF3, CERS1, GNB1, PTOV1, RALY, SHISA8, ATXN7L3, ESPN, ARHGEF19, MEX3D, TSSK6, RBM38, SIX2, ZNF48, FOXO6, SAMD1, SBK1, HDHD5, ZNF512B, MPP2, KIF1A, RNF144A,
ZNF768, ADGRL1, SCX, ADGRB2, LRRC45, COPG2, AXIN1, SDF4, ANKRD13B, RP4-583P15.15, SEMA6C, FBLL1, FBXL19, TMEM132A, HDAC2, LSM14B, PGAP6, NXPH4, CHST14, RHBDL1, PRXL2B, SALL2, TMEM184B, SLC2A4RG, TRAF4,
PHF13, KCNH2, SPINDOC, TMUB1, JTB, TMEM201, CCDC92B, SCRIB, ARVCF, MEX3A, MEN1, BRPF3, SMARCB1, BRSK2, RBM15B, HNRNPUL2-BSCL2, BRSK1, INTS15, TBC1D10B, DTX3, UBALD1, DLGAP3, SCAF1, DBNDD1, SEPHS1,
SOWAHB, EEF1A1, HOXA9, CHERP, MAPK8IP1, CCHCR1, STRN4, PDE9A, LRP3, GIT1, FRMD8, PLXNB2, DHRS13, LFNG, NRARP, EHMT2, PODXL2, BMF, IRF2BP1, PACSIN1, WIZ, SEPTIN3, MFSD6L, AC138969.4, NUBP2,
TTYH3, TAF6L, KCTD2, SCAP, TIGD3, YTHDF1, CAND2, ADCK2, ZDHHC8, ZNF787, ARNT2, ZNF865, MDK, LMF2, BAG6, APH1A, IGSF21, PXMP2, TEAD3, RNF187, KISS1R, ZNF777, KLF16, VPS51, FNDC10,
PLEKHG5, SLC41A3, GID8, SLC25A22, EMID1, RPUSD1, GMEB2, SLC35E2B, GLS2, CRMP1, SMO, GPRC5B, WNK2, NCAPH2, MSI2, PDZD4, ASCL2, NRTN, TMEFF1, RFNG, MAPK11, POU2AF2, KDM1A, RPS11, ILF3,
ATAD3A, LEMD2, RP11-834C11.12, MOGS, VANGL2, HIRA, ETNK2, KLHL17, NYNRIN, HOXC4, TUBB2B, CTB-50L17.10, LSR, IRF2BPL, NKAIN1, LARGE2, GDF15, EEFSEC, NLGN2, PEX5, TMTC4, ZNF205, TBX1, FKBP8, SLC35B2,
JPH3, EMILIN3, STMN3, GAPDHP15, PRPF6, GNL1, GPRIN1, AC018641.7, ZNF687, PTMS, FBRSL1, RAB40C, ELOVL2, HES6, ZNF213, LL0XNC01-240C2.1, HSF2, CPTP, CHMP4B, GGT7, MPG, CDIPT, TDRKH, RNPS1, GNAQP1,
TLE5, SLC39A7, KCNQ4, H1-10, UBE2QL1, TUBB, SCAMP5, CERK, RAC3, TFDP1, ZBTB22, CLSTN3, KIF7, C2CD4D, UBTF, DAXX, SPNS2, ATMIN, SMARCE1, PRKD1, STK11, VEGFB, EPOP, GRIK5, CANT1,
FAM234A, RP4-800M22.1, RP11-83M16.4, MACROD1, DGKZ, PIK3R2, SBF1, SSBP4, MIB2, TMEM121B, CDH24, DVL3, FMC1-LUC7L2, NUP210, UBALD2, VPS72, PPP5C, REPIN1, SREBF2, DPYSL5, RAB11FIP3, SPHK2, MMP15, ABHD16B, RXRB,
SLC52A2, DEAF1, NUP62, TMEM237, SMARCA4, CAMK2N2, TLE1, ARHGAP39, PNMA6B, TPRN, DDX41, HOXC10, TMEM54, SH3GL2, PIANP, EBF4, ZNF703, CBS, IP6K1, CHPF, STK25, UCKL1, TRIR, GAL3ST3, PIGQ

Transcription factor: ZNF853 (zinc finger protein 853)
